GMC 2-83
Homo sapiens, Probes & Drugs

Targets (11):
- ADRA1A (adrenoceptor alpha 1A): biochemical pActivity 7.57
- ADRA1B (adrenoceptor alpha 1B): biochemical pActivity 7.57
- ADRA1D (adrenoceptor alpha 1D): biochemical pActivity 7.57
- CHRM1 (cholinergic receptor muscarinic 1): cellular pActivity 6.31
- DRD1 (dopamine receptor D1): biochemical pActivity 7.18
- DRD2 (dopamine receptor D2): biochemical pActivity 7.28
- DRD3 (dopamine receptor D3): biochemical pActivity 7.54
- DRD4 (dopamine receptor D4): biochemical pActivity 6.82
- HRH1 (histamine receptor H1): biochemical pActivity 6.92
- HTR2A (5-hydroxytryptamine receptor 2A): biochemical pActivity 7.32
- HTR2C (5-hydroxytryptamine receptor 2C): biochemical pActivity 7.0
